# GOBP_PRESYNAPTIC_MODULATION_OF_CHEMICAL_SYNAPTIC_TRANSMISSION

Organism: Mus musculus
Source: MSigDB 2026.2.Mm, GO biological process

presynaptic modulation of chemical synaptic transmission

Members (62):
- Adcy1 (adenylate cyclase 1)
- Adora2a (adenosine A2a receptor)
- Adora2b (adenosine A2b receptor)
- Adora3 (adenosine A3 receptor)
- Adra1a (adrenergic receptor, alpha 1a)
- Adra2a (adrenergic receptor, alpha 2a)
- Adrb2 (adrenergic receptor, beta 2)
- Apba1 (amyloid beta precursor protein binding family A member 1)
- Apba2 (amyloid beta precursor protein binding family A member 2)
- Bace1 (beta-site APP cleaving enzyme 1)
- Cacna1d (calcium channel, voltage-dependent, L type, alpha 1D subunit)
- Chrd (chordin)
- Chrm2 (cholinergic receptor, muscarinic 2, cardiac)
- Chrna1 (cholinergic receptor nicotinic alpha 1 subunit)
- Chrna2 (cholinergic receptor nicotinic alpha 2 subunit)
- Chrna3 (cholinergic receptor, nicotinic, alpha polypeptide 3)
- Chrna4 (cholinergic receptor, nicotinic, alpha polypeptide 4)
- Chrna5 (cholinergic receptor, nicotinic, alpha polypeptide 5)
- Chrna6 (cholinergic receptor, nicotinic, alpha polypeptide 6)
- Chrna7 (cholinergic receptor, nicotinic, alpha polypeptide 7)
- Chrnb2 (cholinergic receptor nicotinic beta 2 subunit)
- Chrnb3 (cholinergic receptor, nicotinic, beta polypeptide 3)
- Cyth1 (cytohesin 1)
- Dgki (diacylglycerol kinase, iota)
- Drd1 (dopamine receptor D1)
- Drd2 (dopamine receptor D2)
- Drd4 (dopamine receptor D4)
- Fbxl20 (F-box and leucine-rich repeat protein 20)
- Fmr1 (fragile X messenger ribonucleoprotein 1)
- Fxr1 (FMR1 autosomal homolog 1)
- Fxr2 (FMR1 autosomal homolog 2)
- Gipc1 (GIPC PDZ domain containing family, member 1)
- Glra3 (glycine receptor, alpha 3 subunit)
- Grin3a (glutamate receptor ionotropic, NMDA3A)
- Grm2 (glutamate receptor, metabotropic 2)
- Grm4 (glutamate receptor, metabotropic 4)
- Grm7 (glutamate receptor, metabotropic 7)
- Grm8 (glutamate receptor, metabotropic 8)
- Gsk3b (glycogen synthase kinase 3 beta)
- Hip1 (huntingtin interacting protein 1)
- Htr1a (5-hydroxytryptamine (serotonin) receptor 1A)
- Htr1b (5-hydroxytryptamine (serotonin) receptor 1B)
- Htr2a (5-hydroxytryptamine (serotonin) receptor 2A)
- Htr7 (5-hydroxytryptamine (serotonin) receptor 7)
- Lamp5 (lysosomal-associated membrane protein family, member 5)
- Myo6 (myosin VI)
- Ngfr (nerve growth factor receptor (TNFR superfamily, member 16))
- Nog (noggin)
- Nr3c2 (nuclear receptor subfamily 3, group C, member 2)
- Nrn1 (neuritin 1)
- Nrxn2 (neurexin II)
- Nrxn3 (neurexin III)
- Oprm1 (opioid receptor, mu 1)
- P2rx7 (purinergic receptor P2X, ligand-gated ion channel, 7)
- Pfn2 (profilin 2)
- Prkce (protein kinase C, epsilon)
- Rab11b (RAB11B, member RAS oncogene family)
- Rab3a (RAB3A, member RAS oncogene family)
- Syt12 (synaptotagmin XII)
- Tprg1l (transformation related protein 63 regulated 1 like)
- Unc13b (unc-13 homolog B)
- Ywhah (tyrosine 3-monooxygenase/tryptophan 5-monooxygenase activation protein, eta polypeptide)

Exact source: GO:0099171
